Organism: Homo sapiens
Source: DGIdb

Targets (4):
- PDE4C (phosphodiesterase 4C): inhibitor; ChEMBL
- PDE4A (phosphodiesterase 4A): inhibitor; ChEMBL
- PDE4D (phosphodiesterase 4D): inhibitor; ChEMBL
- PDE4B (phosphodiesterase 4B): inhibitor; ChEMBL

Compound: TRANIMILAST
